Organism: Caenorhabditis elegans
Source: Gene Ontology annotations
Aspect: cellular component
Evidence codes: IBA biological aspect of ancestor; IEA electronic annotation; IPI physical interaction; NAS non-traceable author statement

Genes annotated directly (6):
- lep-2: part of, NAS PMID:30956008
- lin-28 (Protein lin-28): part of, NAS PMID:30956008
- pdr-1: part of, IPI with let-70, ubc-15, ubc-18 PMID:16204351; IBA
- rbpl-1: part of, IEA
- spat-3: part of, IEA; IBA
- ufd-2: part of, IEA

Genes annotated directly: part of, IBA (19):
ari-1.1, ari-1.2, ari-1.3, ari-1.4, ari-2, B0546.3, B0546.4, C01G6.4, C17H11.6, F10G7.10, F56D2.2, F56D2.5, fem-1, gid-8, hrdl-1, tag-314, ubr-1, Y49F6B.9, Y71H2AM.3

Further genes annotated to more specific terms (97):
adpr-1, apc-1, apc-10, apc-11, apc-2, brc-1, brd-1, C14B1.3, C48D1.1, C53A5.11, C53A5.9, cdc-26, cks-1, csa-1, cul-1, cul-2, cul-3, cul-4, cul-5, cul-6, dcaf-1, ebax-1, elb-1, elc-1, emb-1,
emb-27, emb-30, F15E6.9, F40G9.17, F44E5.2, F47D12.7, F47D12.9, F53G2.1, fbxl-1, fbxl-3, fem-2, fem-3, fsn-1, fzr-1, fzy-1, gadr-2, gadr-3, gadr-4, gadr-6, gfi-3, gid-2, gid-7, H04D03.4, H24K24.2, inso-1,
ivns-1, K05C4.3, K05C4.9, kel-1, kel-10, kel-20, kel-3, kel-8, lin-23, lrr-1, M18.6, maea-1, mat-1, mat-3, mfb-1, mig-32, R11D1.1, rbx-1, rbx-2, rfp-1, rpm-1, sam-4, sel-1, skpt-1, skr-1,
skr-10, skr-2, spe-26, spsb-1, spsb-2, such-1, T01E8.1, ubc-1, ubc-6, vhl-1, wdr-23, Y48G1C.12, Y50D7A.1, Y53G8AR.8, Y55F3C.9, Y57A10A.31, Y71A12B.12, Y71G12B.27, Y9C9A.13, zeel-1, zer-1, zyg-11

GO term: ubiquitin ligase complex
A protein complex that includes a ubiquitin-protein ligase and enables ubiquitin protein ligase activity. The complex also contains other proteins that may confer substrate specificity on the complex.
Identifier: GO:0000151
Parent terms: is a intracellular protein-containing complex; is a transferase complex
Child terms with annotated genes: nuclear ubiquitin ligase complex (20); cytoplasmic ubiquitin ligase complex (4); cullin-RING ubiquitin ligase complex (86); HULC complex (2); GID complex (3); LUBAC complex (1)
